GO term: pancreatic juice secretion
Species: Macaca mulatta
Database: Gene Ontology annotations
Description: The regulated release of pancreatic juice by the exocrine pancreas into the upper part of the intestine. Pancreatic juice is slightly alkaline and contains numerous enzymes and inactive enzyme precursors including alpha-amylase, chymotrypsinogen, lipase, procarboxypeptidase, proelastase, prophospholipase A2, ribonuclease, and trypsinogen. Its high concentration of bicarbonate ions helps to neutralize the acid from the stomach.
Identifier: GO:0030157
Parent terms: is a body fluid secretion; is a digestive system process; is a secretion by tissue
Aspect: biological process
Evidence codes: IBA biological aspect of ancestor; IEA electronic annotation

Genes annotated directly (1):
- CEL (carboxyl ester lipase): involved in, IBA; IEA
